Organism: Homo sapiens
Source: miEAA, NPInter mature

microRNAs (63):
- hsa-miR-526a-5p
- hsa-miR-1290
- hsa-miR-1910-5p
- hsa-miR-103b
- hsa-miR-423-5p
- hsa-miR-30a-3p
- hsa-miR-30b-3p
- hsa-miR-19b-1-5p
- hsa-miR-1284
- hsa-miR-1243
- hsa-miR-518e-3p
- hsa-miR-30c-1-3p
- hsa-miR-513a-3p
- hsa-miR-140-3p
- hsa-miR-523-3p
- hsa-miR-876-3p
- hsa-miR-1208
- hsa-miR-3167
- hsa-miR-381-3p
- hsa-miR-485-3p
- hsa-miR-19a-3p
- hsa-miR-6835-3p
- hsa-miR-10b-3p
- hsa-miR-19b-2-5p
- hsa-miR-574-3p
- hsa-miR-520a-3p
- hsa-miR-3186-3p
- hsa-miR-7-2-3p
- hsa-miR-579-3p
- hsa-miR-449b-3p
- hsa-miR-423-3p
- hsa-miR-29c-3p
- hsa-miR-21-3p
- hsa-miR-522-3p
- hsa-miR-29a-3p
- hsa-miR-30e-3p
- hsa-miR-766-3p
- hsa-miR-519a-3p
- hsa-miR-525-3p
- hsa-miR-4253
- hsa-miR-4323
- hsa-miR-548m
- hsa-miR-4325
- hsa-miR-518f-3p
- hsa-miR-3184-5p
- hsa-miR-330-3p
- hsa-miR-524-3p
- hsa-miR-29b-2-5p
- hsa-miR-518d-3p
- hsa-miR-1301-3p
- hsa-miR-300
- hsa-miR-519c-3p
- hsa-miR-6884-5p
- hsa-miR-655-3p
- hsa-miR-202-3p
- hsa-miR-622
- hsa-miR-582-3p
- hsa-miR-30d-3p
- hsa-miR-216a-3p
- hsa-miR-520c-3p
- hsa-miR-570-3p
- hsa-miR-887-3p
- hsa-miR-519b-3p

microRNA set: FBXO34
